Organism: Caenorhabditis elegans
Source: Alliance of Genome Resources disease annotations
Evidence codes: IEA electronic annotation

Associated genes (3):
- hum-6 (Unconventional myosin heavy chain 6): implicated via orthology, IEA based on MYO7A (Hsa), Myo7a (Mmu), myo7aa (Dre)
- ZK792.4 (ANK_REP_REGION domain-containing protein): implicated via orthology, IEA based on ESPN (Hsa)
- calm-1 (EF-hand domain-containing protein): implicated via orthology, IEA based on Cib2 (Mmu)

Further genes annotated to more specific terms (1):
cdh-5

Disease: Usher syndrome type 1
An Usher syndrome characterized by profound congenital deafness, vestibular dysfunction and early development of retinitis pigmentosa.
Identifier: DOID:0110826
Synonyms: US1; USH1; Usher Syndrome, Type I
Parent terms: is a Usher syndrome
Child terms with annotated genes: Usher syndrome type 1B (1); Usher syndrome type 1D (1); Usher syndrome type 1F (1)
